Organism: Homo sapiens
Source: GenCC gene-disease validity submissions

Genes (1):
- TBC1D1 (TBC1 domain family member 1): strong (autosomal dominant, PanelApp Australia) PMID:26572137

Disease: non-syndromic renal or urinary tract malformation
Identifier: MONDO:0019720
